Organism: Homo sapiens
Source: CellMarker 2.0
Tissue: Skeletal muscle
Condition: normal

Marker genes (4):
- MCAM (melanoma cell adhesion molecule): reported as CD146; experiment (PMID 25177794)
- PTPRC (protein tyrosine phosphatase receptor type C): reported as CD45; experiment (PMID 25177794)
- CD34 (CD34 molecule): experiment (PMID 25177794)
- NCAM1 (neural cell adhesion molecule 1): reported as CD56; experiment (PMID 25177794)

Cell type: Pericyte, Skeletal muscle
Cell Ontology: CL:0000669
Papers: Isolation of blood-vessel-derived multipotent precursors from human skeletal muscle. Journal of visualized experiments : JoVE 2014 (PMID 25177794)
